# Beta-propeller protein-associated neurodegeneration ORPHA:329284

Organism: Homo sapiens
Source: Enrichr library Orphanet Augmented 2021
Set type: genes associated with a disease
Resource: http://www.orphadata.org/

Genes (101):
ABTB1, ADGRE5, AGTRAP, ARAF, ARRDC2, ARSA, ATP6V0B, ATP6V0D1, B2M, BLOC1S1, CALCOCO1, CARD19, CCDC159, CCNDBP1, CIB1, CIMAP1B, CNPPD1, CTDSP1, CYB561D2, DAZAP2, DBNL, DEDD2, EMC3, FAM3A, FLT3LG,
GABARAP, GNPTG, GPR108, GSTK1, GUK1, HPS1, ICAM3, IFI35, IFITM2, IKBKG, IL10RB, INPP5K, IRF1, IRF9, ISG20, KLF2, LAMTOR1, LAMTOR4, LRP10, MAP2K3, MARCHF2, MCOLN1, MGAT1, MOB2, MPPE1,
MSRB1, NAGK, NAPA, NINJ1, NOSIP, NR1H2, NUDT22, POLD4, PPM1M, PSMB10, R3HDM4, RAB24, RAB4B, RABAC1, RHOG, RNASEK, RNPEPL1, SHARPIN, SHISA5, SLC35H1, SPSB3, STX10, STX4, SURF1, TANGO2,
TAPBPL, TBC1D10A, TBC1D25, TCIRG1, TCTA, TEX264, TMEM120A, TMEM140, TMEM179B, TMEM219, TMEM222, TMUB2, TOM1, TRADD, TSPO, U2AF1L4, UBXN11, VAMP5, VPS28, VSIR, WDR13, WDR45, WDR83OS, YPEL3, ZFAND2B,
ZNF524
